# BMP2K

Organism: Homo sapiens
Source: miEAA, miRTarBase mature

microRNAs (39):
- hsa-miR-466
- hsa-miR-4672
- hsa-miR-548f-3p
- hsa-miR-4693-3p
- hsa-miR-3145-5p
- hsa-miR-548a-3p
- hsa-miR-548e-3p
- hsa-miR-548c-3p
- hsa-miR-4465
- hsa-miR-6771-3p
- hsa-miR-1909-5p
- hsa-miR-8079
- hsa-miR-606
- hsa-miR-1277-5p
- hsa-miR-5582-3p
- hsa-miR-1245a
- hsa-miR-548ar-3p
- hsa-miR-192-5p
- hsa-miR-190a-3p
- hsa-miR-1228-3p
- hsa-miR-98-5p
- hsa-miR-548az-3p
- hsa-miR-3941
- hsa-miR-4311
- hsa-miR-101-5p
- hsa-miR-4789-3p
- hsa-miR-508-5p
- hsa-miR-551b-5p
- hsa-miR-610
- hsa-miR-4643
- hsa-miR-8062
- hsa-miR-4477a
- hsa-miR-26b-5p
- hsa-miR-6885-3p
- hsa-miR-5011-5p
- hsa-let-7e-5p
- hsa-miR-1297
- hsa-miR-5697
- hsa-miR-26a-5p
